Relations of Homo sapiens OIT3 in curated interaction databases, through Pathway Commons

OIT3 interacts with ADAMTS7 (BioGRID) [PMID 33961781]; ALDH4A1 (BioGRID) [PMID 33961781]; AURKB (BioGRID) [PMID 33961781]; BMP1 (BioGRID) [PMID 33961781]; CCDC47 (BioGRID) [PMID 33961781]; CELSR1 (BioGRID) [PMID 33961781]; CHRD (BioGRID) [PMID 33961781]; CHRNA5 (BioGRID) [PMID 33961781]; CILP2 (BioGRID) [PMID 33961781]; CLSTN1 (BioGRID) [PMID 33961781]; COL12A1 (BioGRID) [PMID 33961781]; COL6A1 (BioGRID) [PMID 33961781]; CRCT1 (IntAct/BioGRID) [PMID 32296183]; CRLF1 (BioGRID) [PMID 33961781]; FBXO27 (BioGRID) [PMID 33961781]; FBXO34 (IntAct/BioGRID) [PMID 32296183]; GALNT12 (BioGRID) [PMID 33961781]; GAS6 (BioGRID) [PMID 33961781]; GDF15 (BioGRID) [PMID 33961781]; GFPT2 (BioGRID) [PMID 33961781]; GTPBP6 (BioGRID) [PMID 33961781]; HOXA1 (IntAct/BioGRID) [PMID 32296183]; JAG2 (BioGRID) [PMID 33961781]; KREMEN2 (BioGRID) [PMID 33961781]; KRTAP11-1 (IntAct/BioGRID) [PMID 32296183].
OIT3 interacts with LAMA5 (BioGRID) [PMID 33961781]; LAMB2 (BioGRID) [PMID 33961781]; LCE1C (IntAct/BioGRID) [PMID 32296183]; LCE1F (IntAct/BioGRID) [PMID 32296183]; LCE3A (IntAct/BioGRID) [PMID 32296183]; LTBP4 (BioGRID) [PMID 33961781]; MEOX2 (IntAct/BioGRID) [PMID 25416956, 32296183]; METRN (BioGRID) [PMID 33961781]; METRNL (BioGRID) [PMID 33961781]; MOCS3 (BioGRID) [PMID 33961781]; MYCBP2 (BioGRID) [PMID 33961781]; MYO1D (BioGRID) [PMID 33961781]; NGLY1 (BioGRID) [PMID 33961781]; NXPH4 (BioGRID) [PMID 33961781]; OAF (BioGRID) [PMID 33961781]; OTX1 (IntAct) [PMID 32296183]; PDIA5 (BioGRID) [PMID 33961781]; PLAU (BioGRID) [PMID 33961781]; PRKN (BioGRID) [PMID 35256949]; PTPRK (BioGRID) [PMID 33961781]; RPL10 (BioGRID) [PMID 33961781]; RPL23 (BioGRID) [PMID 33961781]; RPS4Y2 (BioGRID) [PMID 33961781]; SENP5 (BioGRID) [PMID 33961781]; SLC25A4 (BioGRID) [PMID 33961781].
OIT3 interacts with SLCO1A2 (BioGRID) [PMID 33961781]; TANK (IntAct/BioGRID) [PMID 30561431]; TBP (BioGRID) [PMID 33961781]; TGFB1 (BioGRID) [PMID 33961781]; TLL2 (BioGRID) [PMID 33961781]; TNFRSF6B (BioGRID) [PMID 33961781]; TRMT2A (BioGRID) [PMID 33961781]; VAC14 (IntAct/BioGRID) [PMID 32296183]; VWDE (BioGRID) [PMID 33961781]; WNT10B (BioGRID) [PMID 33961781]; WNT16 (BioGRID) [PMID 33961781]; ZNF101 (BioGRID) [PMID 33961781]; ZNF146 (BioGRID) [PMID 33961781]; ZNF696 (BioGRID) [PMID 33961781]; ZNF77 (BioGRID) [PMID 33961781]; ZNG1A (BioGRID) [PMID 33961781].